Organism: Mus musculus
Source: miEAA, miRTarBase mature

microRNAs (18):
mmu-miR-3473c, mmu-miR-669f-3p, mmu-miR-3066-5p, mmu-miR-3473d, mmu-miR-466d-3p, mmu-miR-453, mmu-miR-466e-3p, mmu-miR-466a-3p, mmu-miR-674-5p, mmu-miR-1927, mmu-miR-467g, mmu-miR-466n-3p, mmu-miR-875-5p, mmu-miR-1933-3p, mmu-miR-434-3p, mmu-miR-1251-5p, mmu-miR-669m-3p, mmu-miR-297b-3p

microRNA set: Mfsd2b
